Organism: Saccharomyces cerevisiae
Source: YeastEnrichr library GO Molecular Function 2018
Set type: genes annotated to a Gene Ontology molecular function

Genes (11):
GIC2, SKM1, CLA4, TEF1, SEC3, TEF2, RDI1, GIC1, STE20, EXO70, STE4

Gene set: Rho GTPase binding (GO:0017048)
